GO0003676 nucleic acid binding
Mus musculus, miEAA, miRWalk GO mature

microRNAs (71):
mmu-miR-200a-3p, mmu-miR-451a, mmu-miR-206-3p, mmu-miR-23b-3p, mmu-miR-19b-3p, mmu-miR-29b-3p, mmu-miR-181a-5p, mmu-miR-362-5p, mmu-miR-468-3p, mmu-miR-30b-5p, mmu-miR-24-3p, mmu-mir-100, mmu-mir-28a, mmu-miR-192-5p, mmu-miR-448-3p, mmu-miR-141-3p, mmu-miR-219a-5p, mmu-miR-21a-5p, mmu-miR-324-3p, mmu-miR-133a-3p, mmu-miR-9-5p, mmu-miR-149-5p, mmu-miR-541-5p, mmu-miR-709, mmu-miR-140-5p,
mmu-miR-29a-3p, mmu-miR-200c-3p, mmu-miR-133b-3p, mmu-miR-136-5p, mmu-let-7b-5p, mmu-miR-7b-5p, mmu-miR-30e-5p, mmu-miR-30a-5p, mmu-miR-15a-5p, mmu-miR-34a-5p, mmu-miR-30d-5p, mmu-miR-1a-3p, mmu-miR-34b-5p, mmu-miR-505-3p, mmu-miR-7578, mmu-miR-124-3p, mmu-miR-26a-5p, mmu-miR-297a-5p, mmu-miR-29c-3p, mmu-miR-758-3p, mmu-miR-17-5p, mmu-miR-375-3p, mmu-miR-23a-3p, mmu-miR-215-5p, mmu-miR-145a-5p,
mmu-miR-30c-5p, mmu-miR-130a-3p, mmu-let-7a-5p, mmu-miR-301a-3p, mmu-miR-93-5p, mmu-miR-190a-5p, mmu-miR-20a-5p, mmu-let-7c-5p, mmu-miR-125b-5p, mmu-miR-340-5p, mmu-miR-223-3p, mmu-mir-505, mmu-miR-301b-3p, mmu-miR-425-5p, mmu-mir-451a, mmu-miR-429-3p, mmu-miR-200b-3p, mmu-miR-216a-5p, mmu-miR-155-5p, mmu-miR-696, mmu-miR-28a-5p
